central nervous system neuron axonogenesis
Homo sapiens, Harmonizome dataset GO Biological Process Annotations 2025

Generation of a long process from a neuron whose cell body resides in the central nervous system. The process carries efferent (outgoing) action potentials from the cell body towards target cells. (Gene Ontology, GO_0021955)

Link: http://amigo.geneontology.org/amigo/term/GO:0021955
Set type: biological process
Association: gene-biological process associations from curated gene annotations
Measurement: association by literature curation

Genes (10):
ARHGAP35, B4GALT5, B4GALT6, CHRNB2, EPHB1, KIFBP, MYCBP2, PHOX2B, PTEN, SPTBN4
